Gene list: EIF1B
Species: Homo sapiens
Database: Harmonizome dataset Pathway Commons Protein-Protein Interactions
Description: eukaryotic translation initiation factor 1B.  (NCBI Entrez Gene Database, 10289)
Link: http://www.ncbi.nlm.nih.gov/gene/10289
Set type: interacting protein
Association: protein-protein associations from low-throughput or high-throughput protein-protein interaction data
Measurement: association by data aggregation

Genes (166):
VAMP3 HMGB2 SHMT2 PDCD5 MXRA5 MTDH UBE2D1 RPS11 PAICS ERH EWSR1 RPS28 HPRT1 EEF1E1 RPL22 TBCA EIF3K G3BP2 AK2 UBE2L3 PIN1 ARPC4 CALM1 ECHS1 PINX1
CALR EIF4H PRMT1 POLR2H UBC CKMT1A FABP5 EIF2S3 PARD3 TAGLN2 EIF3I NAA50 RAB7A PFDN2 HYPK UCHL1 PEX19 PDLIM1 GDI2 FTSJ1 YARS1 OTUB1 TP53BP1 PCNA TPM3
EIF3E RHEB MYL6 RPL3 TSN SRP14 NUDT21 UBAC1 PSMA7 PSMD13 SEPHS1 NUDC NUDCD2 AASDHPPT AHCY EIF3A F8 PGRMC1 TKT HNF4A ELOC ETFA RPS3A EIF3G AIMP2
ACTR2 FSCN1 RPS14 RANBP1 ACP1 EIF2D EIF3H MRPL43 PPP2R1A FUS PSMB3 RPS19 EIF3F PLS3 TAF1 PCBP1 REXO2 CDKN2A PFDN4 TXN CBR1 EIF2S1 CSNK2B EIF3M RPS10
ACTR3 RUVBL1 CMPK1 UBE2V2 ATP5F1D DDT RBBP4 RPS29 RPL32 SEC11A EEF1B2 ATXN1 MAPRE1 ACAT1 RPS16 SET SOD2 KCTD12 SSR4 CAPZA1 DVL2 SAR1A MYL12A FAU STRAP
EIF1AX UBE2I ANXA2 PCMT1 RPL29 RPL26 EIF3L RPS26 MIF OAT COPZ1 EEF1D EIF3D LARP1 RPL18A UCHL5 PSMA6 TSR1 PSMA2 PSME3 GOT2 VEPH1 APEX1 CDC37 ATP5PO
RPS9 TALDO1 CACYBP ACAT2 ELAVL1 RHOB RPL31 RPL36 PSMD6 GAPDH PSMB7 TPT1 PSMA3 DSTN RPL35 RPA3
